Organism: Schizosaccharomyces pombe
Source: Gene Ontology annotations
Aspect: biological process
Evidence codes: IBA biological aspect of ancestor; IDA direct assay; IEA electronic annotation; IGI genetic interaction; IMP mutant phenotype; ISO sequence orthology

Genes annotated directly (5):
- cch1 (calcium channel protein Cch1): involved in, IMP PMID:21811607; IBA
- pkd2: involved in, IMP PMID:21811607; IDA PMID:36200871
- SPOM_SPAC24H6.13 (Ca(2+) transporter): involved in, ISO
- trp1322 (TRP-like ion channel protein): involved in, IMP PMID:21811607; IBA
- yam8: involved in, IGI with SGD:S000005235 PMID:10694511; IMP PMID:11016847; IMP PMID:20018864; IMP PMID:21811607; 1 more

GO term: calcium ion import across plasma membrane
The directed movement of calcium ions from outside of a cell, across the plasma membrane and into the cytosol.
Identifier: GO:0098703
Synonyms: calcium ion import into cell; calcium ion uptake into cell
Parent terms: is a calcium ion import; is a calcium ion transmembrane import into cytosol; is a inorganic cation import across plasma membrane; is a calcium ion import into cytosol
